SNU840-ovary
Homo sapiens, Enrichr library Achilles fitness

Set type: genes whose shRNA knockdown changes the fitness of a cancer cell line more than in other lines
Resource: http://www.broadinstitute.org/achilles

Fitness increased (193):
ABCB5, ACVR2B, ADORA1, AHCY, AK2, AMPD3, AP3S1, APBB3, ARID1A, ARPC1B, ARSA, ATP1B1, BCLAF1, BPTF, BRD8, C1QTNF5, C5, CACNA1F, CALML3, CAMKV, CARM1, CASP8, CBR3, CCL25, CCNT2,
CD207, CD99, CDH3, CDK19, CELA2B, CHD8, CHRNG, CHST1, CIB4, CLK2P1, CLSTN2, CNNM4, COL5A2, COX4I1, CPA4, CSNK2B, DHPS, DLK2, DMAC2L, DNASE1L2, DPF2, DRD2, EIF5A, EIF5AL1, EPHB1,
ERP29, EXOSC4, EZH2, FAS, FBN2, FDPS, FER, FMNL1, FOXA3, FURIN, FUS, FZD9, GALNTL5, GFOD1, GIT2, GLUL, GMDS, GPR83, GRIK3, GTF3A, GTPBP3, GUCY1B2, GYS2, HAS1, HCAR1,
HES4, HMOX2, HNRNPA0, HNRNPA1L2, HNRNPH3, IKBKB, IL12RB1, IL25, INTS3, IRF2BPL, KAT2B, KCNA6, KIR3DX1, LAMP1, LENG8, LOC731605, LRP1B, MAP2K3, MARK3, MBOAT7, MC3R, MCM6, MFHAS1, MFRP, MICU1,
MICU3, MLC1, MYO1A, NAE1, NEDD8, NGB, NIN, NKX2-5, NLRP3, NPTN, NR2F6, NUDT10, NUDT11, ONECUT1, PDCD6IP, PGM1, PGM3, PHF1, PLCD3, POLR3G, PPP1R8, PSKH1, PSME1, PTEN, PTENP1,
PTGR2, PTPA, PUF60, RAB21, RAB31, RAB35, RABEP1, RABL2A, RABL2B, RAPH1, RASGRP3, RNASEH2A, RNF20, RNMT, ROCK2, RPL22, RSAD1, RYK, SCAF11, SEC24B, SETBP1, SGCB, SGIP1, SIRT1, SLC10A3,
SLC12A1, SLC15A4, SLC16A5, SLC17A7, SLC1A5, SLC25A27, SLC5A3, SLC5A9, SMU1, SRCAP, SRP19, STAT5A, STX1B, SUB1, SUZ12, TAS2R5, TAS2R50, TBX3, TDRD9, TENM1, TFPI, TFRC, TIAM1, TP53, TRAF3,
TRIM48, TRIM49D2, TRIM53AP, TRPM4, TRPS1, UBA3, UBXN8, UFC1, UGT2A1, UVRAG, VN1R5, VPS37A, WDR11, ZKSCAN4, ZNF211, ZNF500, ZNF557, ZNF623

Fitness decreased (120):
ACP7 ADAM9 AKT2 ANXA8 ANXA8L1 ARNT ATP6V1G2-DDX39B B3GAT3 CCND3 CCT5 CDC37 CDC40 CDKL4 CHAF1A CLNS1A CPSF3 CRK CWC22 CYP26A1 DCTN1 DDX18 DDX39B EEF1A1 EGFR EIF2S2
EIF4A1 EIF4E ENAM FIP1L1 GATAD2A GNB1L H2AC4 H2AZ1 HMGCS2 HNRNPU HSPD1 IARS2 ICOS KIF20A LONP1 LPAR1 LRPPRC LSM2 LSM7 LYN MAPK13 MBD2 MDM4 MED1 MYBBP1A
NAA15 NCBP3 NRGN NSMCE1 NUP155 NUP205 NUP93 PAFAH1B1 PAN2 PDCD1 PI4KA PI4KAP1 PI4KAP2 PIK3CA POLR2A PPIE PPIL1 PPP2CA PRPF38B PRPF6 PRPF8 PSMB1 PSMB6 PSMB7 PSMC2
PTPN11 RAB20 RAB34 RAB9A RAC1 RAP1GDS1 RAPGEF1 RBP4 RIOK1 RNPS1 RPAP1 RPL34 RPS12 RPS25 RPS3A RPS6 RYR1 RYR2 SF3B1 SHC1 SKA2 SLC10A5 SLC16A4 SLC25A13 SLC30A8
SLC37A1 SMAD2 SMC1A SNRPD1 SPATA8 SRBD1 SRRT SRSF1 STX4 SULT1C4 TACC3 TEAD1 TRIML1 TUBB UBE2D2 UTP4 VARS1 VIM WDR83 ZIC5
